Disease: autosomal dominant distal hereditary motor neuronopathy
Species: Rattus norvegicus
Database: Alliance of Genome Resources disease annotations
Description: A spinal muscular atrophy that is characterized by progressive distal motor weakness and muscular atrophy of the peripheral nervous system without sensory impairment, that is caused by anterior horn cell degeneration, and that has material basis in autosomal dominant inheritance.
Identifier: DOID:0111198
Synonyms: autosomal dominant dHMN; autosomal dominant distal hereditary motor neuropathy; autosomal dominant distal spinal muscular atrophy
Parent terms: is a autosomal dominant disease; is a spinal muscular atrophy
Child terms with annotated genes: autosomal dominant distal hereditary motor neuronopathy 15 (1); autosomal dominant distal hereditary motor neuronopathy 10 (1); autosomal dominant distal hereditary motor neuronopathy 11 (1); autosomal dominant distal hereditary motor neuronopathy 13 (1); autosomal dominant distal hereditary motor neuronopathy 7 (1); autosomal dominant distal hereditary motor neuronopathy 14 (1); autosomal dominant distal hereditary motor neuronopathy 5 (1); autosomal dominant distal hereditary motor neuronopathy 12 (1); autosomal dominant distal hereditary motor neuronopathy 2 (4); autosomal dominant distal hereditary motor neuronopathy 3 (1); autosomal dominant distal hereditary motor neuronopathy 4 (1); autosomal dominant distal hereditary motor neuronopathy 6 (1); autosomal dominant distal hereditary motor neuronopathy 9 (1); autosomal dominant distal hereditary motor neuronopathy 8 (1)
Evidence codes: IEA electronic annotation

Associated genes (1):
- Nars1 (asparaginyl-tRNA synthetase 1): implicated via orthology, IEA based on DED81 (Sce)

Further genes annotated to more specific terms (17):
- Trpv4 (transient receptor potential cation channel, subfamily V, member 4)
- Cryab (crystallin, alpha B)
- Reep1 (receptor accessory protein 1)
- Bag3 (BAG cochaperone 3)
- Emilin1 (elastin microfibril interfacer 1)
- Sptan1 (spectrin, alpha, non-erythrocytic 1)
- Slc5a7 (solute carrier family 5 member 7)
- Fbxo38 (F-box protein 38)
- Hspb1 (heat shock protein family B (small) member 1)
- Hspb2 (heat shock protein family B (small) member 2)
- Dctn1 (dynactin subunit 1)
- Hspb3 (heat shock protein family B (small) member 3)
- Gars1 (glycyl-tRNA synthetase 1)
- Wars1 (tryptophanyl-tRNA synthetase 1)
- Bscl2 (BSCL2 lipid droplet biogenesis associated, seipin)
- Cryaa (crystallin, alpha A)
- Hspb8 (heat shock protein family B (small) member 8)
